TAU syndrome
Homo sapiens, Enrichr library Rare Diseases GeneRIF ARCHS4 Predictions

Set type: genes associated with a disease
Resource: https://www.ncbi.nlm.nih.gov/gene/about-generif

Genes (200):
DYNLL2, U2AF2, FLII, CHMP4B, PRKCSH, RAB35, PPP3R1, CAMTA2, SKI, HTT, SLC39A7, NOP9, SREBF2, SEC61A1, PCNX3, DNAJC5, SEPTIN9, ACAP3, GAA, PRRC2B, ATXN2L, MFN2, FBXL19, DVL3, RAB5C,
MINK1, GPR107, SUPT5H, CIC, PTPA, SBNO2, USP19, BTBD2, MAPK8IP3, ADD1, RUSF1, GIT1, SLC38A10, ZSWIM8, SLC4A2, PPP1R12C, WDR81, TAOK2, CLCN7, SH3BP5L, CHD3, FAM168B, ATN1, PACS1, SRCAP,
TBC1D9B, REXO1, RAPGEF1, SCRIB, NDST1, ARHGEF2, UBTF, TNPO2, BAG6, ARF3, DGCR2, LRP10, MAPKAPK2, BCL9L, PRKACA, KIF1C, CMTR1, PLCG1, GSK3A, INF2, ITPK1, SCAF1, OGDH, PLEKHM2, LAMP1,
RALGDS, TRAF7, GLYR1, HNRNPUL1, SUPT6H, HNRNPUL2, PRPF19, PBX2, APH1A, KLF16, LENG8, SIN3B, GNB2, TMEM259, GBF1, LASP1, MYO9B, SNRNP70, PRR12, ARFGAP1, AP3D1, ARHGAP35, PRRC2A, NUMA1, DNM2,
UPF1, FBRS, ZNF865, SH3GLB2, ANAPC2, TMEM127, TMEM63B, MPRIP, DGKZ, ISY1-RAB43, GRINA, NELFB, CAPNS1, INPPL1, CSNK1G2, DAB2IP, SUN2, PPP6R2, ZC3H7B, TMEM184B, TLE5, TLN1, TPCN1, SEC16A, MYH9,
ERF, TOM1L2, GANAB, HIRA, ZER1, CLUH, SPTAN1, POLR2A, NUCB1, ZDHHC5, GNB1, NCOR2, NEURL4, FURIN, PPP1R9B, CARM1, KLC2, CNOT12, USF2, ABR, PI4KA, TFE3, PACSIN2, MGRN1, SF1,
SZRD1, KHSRP, PLXNB2, ATXN7L3, PTPN23, ULK1, CPSF7, SDF4, SYMPK, MOGS, ACTN4, NACC1, PIP5K1C, BLTP2, DNAJB2, CEP170B, ANKRD52, AGPAT3, GAK, SRRM2, SBF1, ZMIZ2, WDTC1, EIF4G1, OGFR,
RXRA, DLST, CENPB, CDC42BPB, KDM5C, XAB2, PHRF1, MLLT1, MEGF8, ACIN1, CLPTM1, SMG5, ARHGEF11, MGAT4B, CNOT3, NFE2L1, RAB5B, STRN4, DCAF15, PPP6R1, CCAR2, PNPLA6, INTS1, ZNF316, AKT1
